Organism: Candida albicans SC5314
Source: Gene Ontology annotations
Aspect: biological process
Evidence codes: IDA direct assay; IGI genetic interaction; IMP mutant phenotype

Genes annotated directly (2):
- SOD4 (Sod4p): acts upstream of or within, IDA PMID:31806705; IGI with CGD:CAL0004456 PMID:19019164
- SOD5 (Sod5p): acts upstream of or within, IMP PMID:19019164; IDA PMID:31806705

Further genes annotated to more specific terms (6):
SOD1, TTR1, SOD3, SOD6, TRR1, CCS1

GO term: cellular response to superoxide
Any process that results in a change in state or activity of a cell (in terms of movement, secretion, enzyme production, gene expression, etc.) as a result of a superoxide stimulus. Superoxide is the anion, oxygen-, formed by addition of one electron to dioxygen (O2) or any compound containing the superoxide anion.
Identifier: GO:0071451
Parent terms: is a response to superoxide; is a cellular response to oxygen radical
Child terms with annotated genes: removal of superoxide radicals (8)
